# ELL-EAF complex

Organism: Homo sapiens
Source: miEAA, miRPathDB GO Cellular component mature

microRNAs (1):
- hsa-miR-215-5p
